Organism: Mus musculus
Source: Gene Ontology annotations
Aspect: molecular function
Evidence codes: IEA electronic annotation; IPI physical interaction; ISO sequence orthology; ISS sequence or structural similarity

Genes annotated directly (3):
- Trim28 (tripartite motif-containing 28): enables, ISS; IEA; ISO
- Hdac2 (histone deacetylase 2): enables, IPI with Zfp932 PMID:21177534; IPI with Zfp932 PMID:22391310; IEA
- Hdac1 (histone deacetylase 1): enables, IPI with Zfp932 PMID:21177534; IEA

GO term: Krueppel-associated box domain binding
Binding to a Krueppel-associated box (KRAB) domain of a protein. The approximately 75 amino acid KRAB domain is enriched in charged amino acids, and is found in the N-terminal regions of many zinc finger-containing transcription factors.
Identifier: GO:0035851
Synonyms: KRAB domain binding; Krueppel-associated box binding
Parent terms: is a protein domain specific binding
